# arachidonic acid TTD 00002120

Organism: Homo sapiens
Source: Enrichr library DSigDB
Set type: genes related to a drug: targets, kinase assay hits, perturbation signatures and literature links
Resource: http://tanlab.ucdenver.edu/DSigDB/DSigDBv1.0/

Genes (17):
- EHMT2 (euchromatic histone lysine methyltransferase 2)
- OXTR (oxytocin receptor)
- GFER (growth factor, augmenter of liver regeneration)
- PLA2G7 (phospholipase A2 group VII)
- KAT2A (lysine acetyltransferase 2A)
- USP1 (ubiquitin specific peptidase 1)
- ALDH1A1 (aldehyde dehydrogenase 1 family member A1)
- ALOX15 (arachidonate 15-lipoxygenase)
- MAPT (microtubule associated protein tau)
- HSD17B10 (hydroxysteroid 17-beta dehydrogenase 10)
- HPGD (15-hydroxyprostaglandin dehydrogenase)
- VDR (vitamin D receptor)
- TDP1 (tyrosyl-DNA phosphodiesterase 1)
- CLCN2 (chloride voltage-gated channel 2)
- RECQL (RecQ like helicase)
- POLK (DNA polymerase kappa)
- KDM4E (lysine demethylase 4E)
